# SRPK2

Organism: Homo sapiens
Source: Harmonizome dataset Pathway Commons Protein-Protein Interactions
Set type: interacting protein
Association: protein-protein associations from low-throughput or high-throughput protein-protein interaction data
Measurement: association by data aggregation

SRSF protein kinase 2.  (NCBI Entrez Gene Database, 6733)

Genes (532):
ZRSR2 FGF12 EPB41L3 ACTN1 ARHGAP17 LEO1 TPD52 HNRNPCL1 TNFRSF10C SNRPA CHUK RPN2 ACTC1 NSUN2 ILF2 RPS24 MPP3 DDX6 SRSF10 BAIAP2 RTF1 MYL6 YPEL3 GABARAPL1 HSPA1B
CAMK2D TNIP2 AHNAK RPL36A SPTAN1 MKI67 HSPA9 LYAR EPB41L5 RPS4X DROSHA IQGAP1 SRRM1 DHX9 MYH9 CCM2 CLDN19 RBM28 PIK3C2A HNRNPF DHX8 THRAP3 HNRNPA0 PKM RBBP6
UNC45A EIF4G3 PRPF40A SREK1 HSPA1L EIF4A1 HNRNPA2B1 RPL37A NPM2 G3BP1 TOP1 CASK KPNB1 LUC7L2 PRMT5 HSPA6 CBLN4 SRSF5 RPL10 CSN2 NUDT21 IGF2BP1 ZRANB2 CDK7 APEX1
RBBP4 DNAH2 CSAG1 EVI5L CUL5 NOP2 HSPA5 ENOX2 UBE2E2 CLTB SELENOS RPLP0 HDAC1 NGLY1 RPL17 SRSF2 RPL6 RPSA CLASRP STON1 KCNN2 ADPRH HNRNPM CLTC SLAIN2
MYH14 HNRNPC PCBP1 WEE1 PRKAA1 BMI1 TTN WDR5 RBM39 NOP10 RPL21 FAM76B CHERP CCDC28A TUBB2A RPLP1 CHRNA5 AP2M1 NUMA1 RPS26 RBMX CD53 FLNA MYO6 RPS23
DGCR8 DNAJC8 NCK2 EGLN2 ALKBH3 PPP1R12A GNL3 SRSF12 MDK EWSR1 CDK4 DNAJB7 RPL7 UBAP2L YWHAB RPL22 GTF2E1 ARHGAP12 HBS1L PNN ARGLU1 AKT1 HSPD1 ARL6IP4 MTDH
DDX46 PPP1CA ACTR2 AP2B1 RIT1 ERH U2AF1 PHKA2 PAK4 APOBEC3C RNPS1 RBM8A CPSF6 MRPS9 CHD4 POLR1A LRRN4CL PABPC1 TRIM41 VIM FUS SNRPB DDX39A PSMA3 MYBBP1A
SCYL2 CPNE1 RPL39L RSRC1 RPLP2 EIF2AK4 POLB BSN RPL12 MAPKAPK5 RWDD2B HNRNPU RPS19 LRP11 PPM1B DDX3X ARK2N YPEL2 AKAP8 APP CDK3 POP1 SRSF7 SPTBN1 BRI3BP
AMMECR1L CFL1 RPS8 RPS12 CAPRIN1 MYOCD CDK13 RPL18A FLNB LACTB LARP4 H1-1 CCDC97 RPL10A OR5A1 RPS17 HNRNPAB TMOD3 SNRPD2 SNURF GABARAP PTBP1 RPA1 DDX5 DDX17
HTATSF1 RBM10 TDP2 SFPQ XRCC6 UBD CLIC5 IFIT5 ACIN1 CSNK1A1L RPL13 SNRNP35 AIFM1 DDX39B GNB4 SEC23B TRIM28 SNRNP27 TAB1 SF3B1 ALMS1 RPS6 LZTS2 DRG1 UBC
RBBP7 HSPA8 SRPK1 ATP5F1B SNIP1 RPS14 PPP2R1A SRSF8 DIDO1 NUCLEOLIN SF3B2 NOP56 CACNG2 RPL31 ALYREF NOP16 MAGEB1 RPS13 RPL8 ALKBH7 ACTB HNRNPA1L2 CAPZB ADAP1 RPL36
CLK3 CALM1 ATAT1 UPF1 C16orf78 CLK1 RPS20 CENPF ERCC3 MYO1C UTP3 EIF4B LUC7L GNL2 HNRNPK YTHDC1 TJP2 RUVBL2 SLC25A5 HSP90AB1 VRK1 NSRP1 SAG SNRNP70 TBL2
INTS1 POLR2E LARP1 CAND1 H1-10 CSNK2A1 STAU1 ESR1 HOMER3 EEF1A2 RPL35A EIF4G1 TAF7L DECR1 DDX21 DDX18 TUBA1C ILF3 ACTR3 POLR1C RSL1D1 HNRNPH1 RPL11 ARSB DDX50
H1-2 TRA2A ARRB1 FOXN3 RPS2 DGKZ TRUB1 TRIP12 MAP3K14 HDAC2 EIF1AY GLYR1 MRPS6 PABPC4 ATAD3A VPS35 DGKE FMR1 LUZP2 TUBB3 MAP3K1 RPL24 TRA2B UBB HIRIP3
AHCYL1 EPB41L4A SNRPC LCA5 FTSJ3 TUBA3C RIT2 TMPO ERN1 BARD1 VCP C1orf35 C4orf46 RBM15 DKC1 GAPDH STAT1 RAB11FIP5 NELFE NAT10 NOLC1 HMGN3 SERF1A EPS8L3 TCOF1
MOB1A YBX1 CTNNA1 SRSF1 TOP2A PDE7B RPL27A SHOC2 HNRNPD SPIN1 CAPN1 ARHGEF11 ARRB2 UBTF TUBB4B RBM23 NSMCE4A PRKDC MRPS11 RBM14 ZNF321P CLTA LUC7L3 C1orf174 RPN1
DDX27 RPS3A GTPBP4 RRP12 RPL13A RANGAP1 G3BP2 PPM1A TF TUBA4A PARP1 SRRM2 LCE3D SNRPD1 PPIA ZMAT4 FAM90A1 U2AF2 HNRNPA3 RPL15 CDC42EP4 BRD3 HNRNPH2 HNRNPUL1 H2AC21
CUL3 JUP GNB2 DNAJB11 SRSF6 CHD2 BCLAF1 WDR77 RPL41 MCOLN3 YWHAG ARHGAP21 NONO MAP3K7 EFTUD2 DAW1 RPL4 DBF4B EIF4A3 EP400 AP2A2 SDR42E1 CTNNBL1 DHX30 VAV2
RNF4 ANXA2 AP3B2 TFRC PPIL1 MARCHF10 PDE4D PRPF38A HNRNPA1 ATP9A PGAM5 RSRC2 RPL35 STK38 RPL30 RUVBL1 ADGRG5 RPL14 SRSF9 SPIN3 YTHDF2 CBX5 GSN NPM1 RPL26
H2AX MYO1B AP2A1 RPS9 S100A9 DBN1 CHTOP RPL5 DEK EEF1A1 BOLA2 HNRNPR ARHGEF12 MAPK1 RPL23A AURKA NUP50 TOP2B GOLGA2 OCEL1 PRP4K RPL36AL PELP1 AFDN TMEM14A
DRAP1 RPL18 MIDEAS PELI1 NUP153 SRSF3 MAB21L2 WDR36 MAGOH PAK5 RPL3 RPS15A DDX54 GNB1 RPS16 ARPC1B HACD3 DHX15 EPB41L1 RPS3 YBX3 RPL7A NOP58 ARHGEF6 NCBP3
SRI ABL1 SUPT16H RPL19 NXT2 PSIP1 SON

Link: http://www.ncbi.nlm.nih.gov/gene/6733
